nfatc3
Homo sapiens, Harmonizome dataset GeneRIF Biological Term Annotations

nuclear factor of activated T-cells, cytoplasmic, calcineurin-dependent 3. The product of this gene is a member of the nuclear factors of activated T cells DNA-binding transcription complex. This complex consists of at least two components: a preexisting cytosolic component that translocates to the nucleus upon T cell receptor (TCR) stimulation and an inducible nuclear component. Other members of this family participate to form this complex also. The product of this gene plays a role in the regulation of gene expression in T cells and immature thymocytes. Several transcript variants encoding distinct isoforms have been identified for this gene. [provided by RefSeq, Nov 2010] (NCBI Entrez Gene Database, 4775)

Set type: biological term
Association: gene-biological term associations from literature-supported statements describing functions of genes
Measurement: association by literature curation

Genes (10):
ABCB1 CXCL13 DNAJB6 IL2 NFATC2 NFATC3 NFATC4 PTGS2 TNFSF11 TRPC5
